Oxytricha granulifera: curated Gene Ontology annotations
Source: UniProt-GOA
Evidence codes: ISS sequence or structural similarity

GTPase activity (molecular function, GO:0003924)
- P28287 (Tubulin alpha chain): enables, ISS
